Organism: Homo sapiens
Source: Harmonizome dataset TISSUES Text-mining Tissue Protein Expression Evidence Scores
Set type: tissue
Association: protein-tissue associations from automated text-mining of biomedical literature
Measurement: association by text-mining

Genes (1153):
INS, LEP, PPARG, UCP1, LIPE, INSR, FABP4, LPL, RETN, PLIN1, IRS1, FASN, LEPR, SREBF1, ADRB3, AKT1, PNPLA2, PPARA, UCP2, GOT2, CFD, NAMPT, SLC2A1, UCP3, TNF,
DLK1, SCD, ADIPOR1, PRDM16, FGF21, CIDEC, ADIPOR2, PDE3B, RBP4, CD36, IRS2, IL6, IGF1, CEBPD, ADA, SCARB2, SCARB1, RUNX2, CCL2, GCG, PLIN2, STX4, SERPINE1, THY1, CD34,
LPIN1, HSD11B1, RARRES2, ADD1, WNT10B, SIRT1, GHRL, AOC2, CD44, FOXO1, HCAR2, AGT, AOC3, STAT3, ACLY, RHOQ, SOCS3, ANGPTL4, BGLAP, DGAT1, STXBP3, CEBPB, POMC, CAV1, AQP7,
AKT2, ALPL, ALPG, PTPN1, ALPP, NPY, SERPINA12, SLC27A1, ADIG, ADCY2, TBC1D4, LNPEP, GPC3, JAK2, AGPAT2, MTOR, CRP, SLC25A19, ADIPOQ, PPARGC1A, PPARD, PLIN4, ATIC, SLC2A4, ALB,
ACACA, DGAT2, BSCL2, ADRB2, AEBP1, JUN, TSHR, ADRB1, G0S2, CBL, NR3C1, MCAM, G6PD, PLIN3, AZGP1, STEAP4, HCAR1, PNPLA3, BMP2, ITLN1, GK, CPT1A, NRIP1, FOXC2, SP7,
LYRM1, ZNF423, GIP, CNR1, MIXL1, KLF15, C5AR2, HBA1, APOE, HBA2, VAMP3, CMKLR1, CHKB, RXRA, PNLIP, LGALS12, FABP5, MYOD1, DDIT3, NANOG, CD68, RPS6KB1, GHR, TLR4, AGRP,
TGFB1, H6PD, PDE3A, ACSL1, NES, CAVIN1, FFAR2, MC4R, LCN2, TFRC, ESR1, LDLR, INSIG1, TMEM26, CREB1, TFAM, STXBP4, DIO2, SORBS1, OGT, IL1B, SLC10A2, INPPL1, FN1, ABCA1,
DECR1, EIF4EBP1, FGF2, ERP44, MSTN, KLB, PLAAT3, MLXIPL, FNDC5, APLNR, PC, FGF1, RAB10, SPARC, SLC2A2, PLIN5, RPS6, CAV2, USF1, SOX2, SRC, MAPK8, STAT5A, SLC27A4, EHD2,
PLEK, APOB, SREBF2, ST13, FOXP2, NPS, VAMP2, INSIG2, FFAR4, LMNA, TF, MYF5, NR1H3, APOA1, PTH, CAPN10, BMP4, IGF1R, GPIHBP1, G6PC1, SNAP23, FABP3, ABHD5, CSN1S1, PYGM,
LPIN2, HK1, FTO, TRARG1, SOX9, PYGB, PYGL, IL11, STK11, CS, ADGRE1, CIDEB, LPA, VEGFA, TBC1D1, NOS3, ELOVL3, PSMC6, CAV3, NRF1, ADCY4, GAPDH, SIK2, SCD5, SIRT2,
ACTG1, PLG, ESRRA, ADORA1, VCAM1, GATA2, EBF1, PTEN, PDPK1, GIPR, SPP1, ADCY3, MOGAT1, NT5E, HOXC9, CCND1, ADIRF, APOC3, GH1, NUTF2, SFRP5, CIDEA, STX6, MAPK3, MGLL,
DENND4C, PTPN11, THRA, LRRC8C, FOS, NSF, ADCY7, ACTB, BMP7, LPIN3, ARF6, CETP, CARTPT, HMGA2, PHB1, IGFBP3, MC5R, CASP3, KL, GRB2, GPD1, GHSR, CES1, CALM3, SOD2,
CALM2, PTPA, CALM1, TBX15, PTPN3, ADCY5, GCK, PYY, PIK3R1, PTGS2, CISH, GSTA4, NR3C2, ADCY8, ADCY1, GPR39, EDN1, VLDLR, IGF2, ADCY9, CDH13, ACE, SORT1, VDR, ME1,
ATF3, GDI1, MC2R, NOC3L, ACACB, IKBKB, PCK1, REPIN1, PIGP, MDH1, IBSP, COX4I1, NCOR1, SUCLG2, PMP2, GSK3B, HDAC3, ANGPTL2, STAT1, MDH2, RETNLB, TLR2, MYOG, CAT, PID1,
HMOX1, NR4A3, NPPA, ADCY10, PROM1, PRKAR2B, XBP1, ATM, AR, SLC2A5, PFKM, GSTA3, GSTA2, TFAP2B, MMP2, TNFRSF1A, HK2, GSTA1, HP, HRAS, HIF1A, EIF4E, RALGAPA2, SIRT3, PPP1R3C,
HPR, IDE, ADCY6, DNAH8, WNT3A, TNFRSF11B, ADRA2A, MOGAT2, PRL, TIMP1, ANGPTL3, SAR1A, STAT5B, PDE4A, MYO1C, ITGAM, RPTOR, ACOX1, RB1, NGFR, PIK3CA, MAPK14, OSM, SHBG, TBC1D13,
IAPP, KLF2, ME2, TAP1, CLIP3, AKT3, FTH1, CCK, RAP2B, GNAQ, TCF7L2, RAB1B, EHD1, CYP19A1, IARS1, RGS2, SAA1, RBP1, ARF3, ENPP2, PTPRD, PTPN12, PPP1R3A, DFFA, GPAT3,
PLAG1, KLF7, GDI2, CCR2, MMP9, GPR84, SSX2IP, CES3, GRB10, IDH2, NR1H4, SLC2A12, BAX, GDF3, MDM2, CTF1, ICAM1, COG2, ABCG1, TP53, ATF4, PKM, NOX4, RAPGEF1, APOC2,
DPP4, PRKAA1, CNTF, NOD1, ENO2, FTL, GGA2, MYO1E, OR8S1, MAP4K4, ZIC1, CDO1, GLP1R, AHSG, AKR1C3, ME3, PNPLA8, LOX, C14orf180, LRP6, TNFRSF1B, HOXC8, LIFR, IGFBP1, MMP3,
NDN, CCDC3, CA3, HDAC9, ABHD15, AHR, AACS, SFRP1, DOC2B, CDK4, HMGCR, EHBP1, C3, MC3R, LGALS4, CRTC2, TRIM35, TSPO, KLK15, SST, ATG7, EEA1, REN, H3-7, CXCL12,
TGFB3, H3-3B, H3-3A, GNA15, PIK3CB, PKLR, DBI, GCGR, DLX5, SLC25A27, GNA11, SIRT6, ACAN, IGFBP2, EBF2, CPT2, PCNA, HSD11B2, PGF, TYK2, M6PR, SHOX2, RPIA, THRAP3, TWIST1,
GDF2, AGTR1, IFI27L2, SOCS2, ELOVL6, ADM, ESRRG, TRIB3, RAB18, FYN, DVL2, GAB1, HIPK4, SLC25A10, FAM174B, CXCL8, CRH, KLF5, KLF4, CCL5, MGAM, RNASEH2A, APOA2, ADAM17, PCK2,
COX7A1, CRK, MTARC2, IRS4, DLK2, SLC2A8, GPX1, ESR2, CPEB1, GFOD2, ACVR1C, PAX7, E2F4, BBS12, TSC2, NOCT, BHLHE22, AQP9, DUSP9, MFN2, PTGDS, ZFP14, WNT10A, FGFR1, EPHX2,
NCOA1, HCRT, AQP3, PLA2G1B, CTSS, LHX8, NR0B2, HBEGF, CASR, IGF2R, MIF, TRIP10, LIPA, NOTCH1, FGF19, VWF, APOC1, ZNF467, COL1A1, AKR1C2, GPX4, GPBAR1, THRB, S100B, DKK1,
GFAP, THRSP, PLTP, PPARGC1B, IL15, GATA4, NR2F2, WWTR1, CCL3, EMD, KISS1, LPO, SP1, APMAP, POU5F1B, RAB3D, GPAM, FFAR1, TP53I13, MSX2, TTR, ZNF385A, ITGA5, SERPINA4, ELAVL1,
HDAC1, ARID5B, IL10, LRP5, ATF6, MFN1, GPX5, NGF, GLB1, GCNT2, ARRDC3, SMAP2, ANXA5, PIK3R2, GOT1, CTDSP1, AP1S3, ACOT11, NFATC4, PDHB, TXNIP, IL1RN, RARS1, CXCL10, SKP2,
ATF2, SAA2, DIO3, FGF10, MEST, PPY, CDON, C1QTNF3, PSPH, KEAP1, CYP27B1, CDK2, FZD9, HIRA, MAP2K3, MECOM, CDC16, GSK3A, RARA, KAT2B, GRB14, ID3, RAC1, THBS1, ACP3,
NFKBIA, RMI1, INHBB, PDE5A, GLUL, ALDH6A1, PDZRN3, AP2B1, RPSA, PGC, TRO, SAT2, STRA6, C1QTNF9, SOST, GPR55, BMP6, H4C3, H4C2, H4C1, H4C6, H4C5, H4C4, H4C12, H4C11,
H4C9, H4C8, H4C15, H4C14, H4C13, ACKR1, H4C16, MBTPS1, MAPK9, ANKRD26, FUS, WNT5A, SERTAD2, GATA3, RAC3, ATG5, ANGPT1, TCF4, GPX3, GGPS1, TXLNG, TNS1, KHDRBS1, GNPAT, MOGAT3,
RUNX1T1, SH2B2, CCN5, EXOC7, SERF1A, SERF1B, NR4A1, PARP1, CD4, ADCYAP1, SMAD3, MAP3K8, TERT, ZHX2, TNFRSF12A, BCO1, MED1, TTC7B, STX16, F3, ARHGEF25, SYNCRIP, NUCB2, CRTC3, HTR2B,
SIK1, STXBP1, PHLDB2, FLT1, ARL15, CRAT, SNAI2, H2BC1, TYRO3, SYP, PER2, FLOT1, JAZF1, KLF10, AMDHD1, NLRP3, COPZ1, NFIB, RALA, DEPP1, CALCA, IL18, EIF2AK3, SFRP2, ASB6,
TCF7, PFKFB3, SIRT4, CCAR2, NFIA, INTS11, FSTL1, ARRB1, GRN, ALMS1, MIR346, ACAD10, DCN, DPEP3, PTGR3, SHH, MTCH2, BMAL1, SLC2A4RG, P2RX5, PTGIR, ARG1, TAF7L, STEAP1, ERN1,
CCDC80, RBP2, SETDB1, NFAT5, COL2A1, IMMT, NIN, DLL1, NPR3, HNRNPU, NELL1, SORBS2, TLE3, APPL1, PPP1R3D, DPEP2, PGR, ZNF28, CREBBP, PI3, WDTC1, RENBP, TSC22D3, PRR16, RIPK4,
RPL13A, MGAT1, ZBTB42, ACSL4, CCND3, RAB8A, PAX6, POU5F1, MBOAT4, LGALS3, USF2, BLCAP, ACADL, TNFSF11, LMF1, STAT6, ASPSCR1, HAS2, THBS2, EIF4EBP2, HSP90AA1, CD164, ARRDC4, CXCL1, VAMP1,
MAP2K1, ELOVL1, GAL, ANXA2, TXNRD2, FAAH, NR5A1, ABCG2, MC1R, AXL, VGF, LCAT, EGR1, TMEM43, CEL, NOS2, ZMPSTE24, HADH, GNRH1, SRGN, F8, H2BC26, H2BC18, RELA, TNMD,
H2BC9, CAST, ZC3H12A, H2BC5, ACSL3, EDNRA, CELF1, ATP6AP2, WNT5B, GAS6, RPS19BP1, MTMR9, TAF13, CTBP1, ACTA1, BDNF, PTK2B, TMEM182, ITIH5, OSBPL8, METRNL, LGI3, MIR26B, CCR5, CRY2,
AKR1C1, CDKN1A, MT2A, RASL12, FNDC3B, BMPR1A, DNTT, FGFR2, EPOR, CARD17P, ATP5ME, CDK20, FGF9, IL1A, MAGEE1, CASP8, MAP2, H2BC7, H2BC4, NGDN, MYF6, ACADS, NDUFB9, HNF4A, AXIN1,
MCHR1, ADRA1D, DHRS7C, TLR1, BGN, E2F8, PTGER4, CCN2, NR1D1, CSH1, KDR, LYZL1, SIK3, CMKLR2, TAF8, TM9SF3, ACE2, INPP5A, PRKG1, PTS, EIF2S1, CPXM1, GFPT1, CD19, ZFTA,
MXD3, AKAP1, CCNG2, ID2, FUT4, CCL4, GNAS, OXCT1, SIRT5, NUFIP1, CRY1, PNPLA4, RET, PDGFRB, STX1A, RMDN3, FIS1, ACSF2, TIMP2, RAD51B, SIRT7, YWHAB, DPPA5, DNM2, PTMS,
ERO1A, FOXG1, PAX3, PXN, SGK1, MMP1, FNTA, FA2H, ARL4A, DDT, EPSTI1, CRADD, SOS2, YIPF2, PROKR1, PTPRE, LPAR2, MAP3K13, ELOVL2, CITED1, HES1, SFTPA1, MAP3K12, ELAVL2, FBLN2,
ETV5, OSBPL10, GREM1, GH2, NAIP, PRLR, PDS5B, DHFR, ISG20, RAMP2, GNAI3, CENPV, SP3, FFAR3, CREBL2, BRD8, GPC4, GINS1, RAI14, INTS6, RAB40AL, VCL, TSPAN31, DUSP10, OIP5,
DACT1, EDC4, RCOR2, BBS9, RARG, RPL18, BBS10, AKT1S1, SRSF5, KAT7, BRD2, LPGAT1, MCTS1, CNTN5, ACOT2, UBE2L6, BAMBI, RAB4B, HTATIP2, FZD1, MAP3K2, ADAM23, HSF5, BBS5, FAM120B,
GRAP2, TRAK1, HOXD4, RNF20, RPL6, DR1, WNT1, CLIC5, IPO8, SCAP, PTN, TGOLN2, HSD17B1P1, NMT2, BCLAF1, EBNA1BP2, ALOXE3, RFC2, CRABP2, GPR45, KLF6, CTNNBL1, USP15, VAC14, VGLL3,
CLCN3, KDM4C, PRRX2, PEX16, SH3GLB1, SLCO2A1, ASXL2, DCP1A, THOC1, PIAS3, CCAR1, CISD1, PTGES2, RPL27A, SULT2A1, WDFY2, HOXA4, EDN3, DCP2, PTGDR, ADAM28, CDH11, KAT5, RNF138, EGFL6,
CCNE1, PROK2, CASQ1, ADAMTS8, UQCRC1, BCL2L1, SULT1E1, CUL3, MAGED2, CAMKK2, HEY1, MYC, TOB2, FZD7, TRPV1, NR2C1, YAP1, KDM2B, MCHR2, FZD2, CASP7, APOD, ZFP36L2, DUSP12, SMOC1,
WNT6, PARN, DUOX2, NFIC, NFIX, DUOX1, TLL1, SHMT2, OXSM, KRT18, DICER1, BMI1, TAB1, FITM2, CHGA, HELZ, GABPA, CD74, MTTP, BANP, TIMP3, VAPA, PDX1, CYTH2, CALCRL,
ARHGEF19, NOG, MLANA

Gene list: white adipose tissue
The adipose tissue comprising the bulk of the body fat. (BRENDA Tissue and Enzyme Source Ontology, BTO_0001456)
